Abnormal Behavioral Response To Xenobiotic MP:0009745
Mus musculus, Enrichr library MGI Mammalian Phenotype Level 4 2024

Set type: genes associated with a phenotype
Resource: http://www.informatics.jax.org/

Genes (21):
- Baiap3 (BAI1-associated protein 3)
- Cacna1b (calcium channel, voltage-dependent, N type, alpha 1B subunit)
- Cdk5r1 (cyclin dependent kinase 5, regulatory subunit 1)
- Chrm4 (cholinergic receptor, muscarinic 4)
- Clcn3 (chloride channel, voltage-sensitive 3)
- Disc1 (disrupted in schizophrenia 1)
- Drd2 (dopamine receptor D2)
- Gabra1 (gamma-aminobutyric acid type A receptor subunit alpha 1)
- Gabra5 (gamma-aminobutyric acid type A receptor subunit alpha 5)
- Gabrb2 (gamma-aminobutyric acid type A receptor subunit beta 2)
- Gpr88 (G-protein coupled receptor 88)
- Gria1 (glutamate receptor, ionotropic, AMPA1 (alpha 1))
- Grin1 (glutamate receptor, ionotropic, NMDA1 (zeta 1))
- Gstm1 (glutathione S-transferase, mu 1)
- Npas3 (neuronal PAS domain protein 3)
- Park7 (Parkinson disease (autosomal recessive, early onset) 7)
- Sh3kbp1 (SH3-domain kinase binding protein 1)
- Sipa1l1 (signal-induced proliferation-associated 1 like 1)
- Slc6a1 (solute carrier family 6 (neurotransmitter transporter, GABA), member 1)
- Slc6a3 (solute carrier family 6 (neurotransmitter transporter, dopamine), member 3)
- Trpm2 (transient receptor potential cation channel, subfamily M, member 2)
